Organism: Caenorhabditis elegans
Source: WormEnrichr library Coexpression Predicted GO Molecular Function 2018
Set type: genes predicted for the term from their co-expression with genes already linked to it

Genes (88):
act-2 air-1 ari-1.4 atx-3 bath-42 C27H6.9 cas-2 cdc-25.1 cdk-1 cku-70 cyb-2.2 drsh-1 dscc-1 dut-1 dvc-1 edc-3 eri-1 exo-3 F40F8.11 F52B5.2 F55A11.4 fbxl-2 fsn-1 gld-3 glh-3
gna-2 H35B03.2 him-18 hira-1 hop-1 ify-1 inx-14 inx-22 lab-1 lex-1 mcm-10 mes-1 mex-5 mex-6 mig-32 mig-5 mop-25.3 mre-11 msh-2 npp-19 orc-1 orc-5 pash-1 patr-1 pcn-1
pgap-1 pgs-1 plk-1 pold-1 pold-2 puf-6 puf-7 rad-51 rars-2 rcor-1 rfc-1 rfc-3 rpa-1 rpb-3 rpt-2 rsa-1 slx-1 smg-4 snpc-1.1 snpc-1.2 spd-2 spn-4 sut-6 szy-5 T12C9.7
tbc-2 tbg-1 tbp-1 tdp-1 tim-1 tsp-12 usp-46 vrk-1 wago-1 wee-1.3 zfp-2 ZK632.2 ZK973.1

Set: crossover junction endodeoxyribonuclease activity (GO:0008821)
